Relations of Homo sapiens PEPD in MSigDB transcription factor motif sets, through Pathway Commons

PEPD has its expression controlled by E4F1; HNF4A; MAF; MAZ; MECOM; MYC; PAX3; POU2F1; REPIN1; SP1; SREBF1.